Variola virus hypothetical protein (gene: H5R)
Homo sapiens, Enrichr library Virus-Host PPI P-HIPSTer 2020

Set type: human proteins that interact, or are predicted to interact, with a virus or viral protein
Resource: http://phipster.org/

Genes (16):
- SRC (SRC proto-oncogene, non-receptor tyrosine kinase)
- YWHAQ (tyrosine 3-monooxygenase/tryptophan 5-monooxygenase activation protein theta)
- ESR1 (estrogen receptor 1)
- ATM (ATM serine/threonine kinase)
- YWHAB (tyrosine 3-monooxygenase/tryptophan 5-monooxygenase activation protein beta)
- BRCA1 (BRCA1 DNA repair associated)
- YWHAH (tyrosine 3-monooxygenase/tryptophan 5-monooxygenase activation protein eta)
- TERF1 (telomeric repeat binding factor 1)
- TERF2 (telomeric repeat binding factor 2)
- YWHAE (tyrosine 3-monooxygenase/tryptophan 5-monooxygenase activation protein epsilon)
- SFN (stratifin)
- YWHAG (tyrosine 3-monooxygenase/tryptophan 5-monooxygenase activation protein gamma)
- STAT3 (signal transducer and activator of transcription 3)
- STAT1 (signal transducer and activator of transcription 1)
- PCNA (proliferating cell nuclear antigen)
- YWHAZ (tyrosine 3-monooxygenase/tryptophan 5-monooxygenase activation protein zeta)
